L-ornithine catabolic process
Mus musculus, Gene Ontology annotations

The chemical reactions and pathways resulting in the breakdown of L-ornithine.

Identifier: GO:0006593
Synonyms: ornithine breakdown; ornithine catabolism; ornithine degradation
Parent terms: is a ornithine metabolic process; is a amino acid catabolic process; is a non-proteinogenic amino acid catabolic process
Aspect: biological process
Evidence codes: IEA electronic annotation; ISO sequence orthology

Genes annotated directly (1):
- Otc (ornithine transcarbamylase): involved in, IEA; ISO
